positive regulation of erythrocyte differentiation (GO:0045648)
Danio rerio, FishEnrichr library GO Biological Process GeneRIF Predicted zscore

Set type: genes predicted for the term from their co-expression with genes already linked to it

Genes (103):
ascl1b, atp2a1, boc, cav3, ccndx, cct2, cdh2, cdk1, cdon, cemip2, chrnd, col18a1a, col2a1b, col4a5, col4a6, crabp2a, cyp26c1, dbx1b, dla, dld, dtnba, efemp2a, epha4a, evx2, ewsr1a,
fbn3, fgfr2, fli1, fras1, frem1b, frem3, fzd2, fzd7a, gbx2, gfi1b, gli1, gli2a, gli2b, greb1, hapln1a, hgfa, hoxb1a, hoxb8a, hoxc9a, hoxd4a, iars1, igf2bp1, inppl1a, isl2a, jam3b,
lama1, lamb1a, lbx2, lrp5, lzts2a, mdka, med12, mef2ca, meis1b, meis3, meox1, myh10, mylpfa, naca, nes, net1, neurog1, ngs, nkx6-1, notch3, nr2f1a, pcdh18b, plod1a, quob, rapsn,
rpl22, rpl22l1, rpl3, rpl36, rpl5a, rps19, serpinh1b, shox, slit3, smad1, smo, smyd1b, smyhc1, sox21a, sox9a, stac3, tbx1, tfap2a, tmod4, tnnt2c, tnnt3a, top2b, unc45b, vdac2, yap1,
ybx1, zbtb16a, zfpm1
